H1-3 (Homo sapiens): relations recorded in MSigDB transcription factor motif sets

H1-3 has its expression controlled by E2F1; TFDP1; ZEB1.